GO term: holo-[acyl-carrier-protein] synthase activity
Species: Aspergillus nidulans FGSC A4
Database: Gene Ontology annotations
Description: Catalysis of the reaction: CoA + substrate-serine = adenosine 3',5'-bisphosphate + substrate-serine-4'-phosphopantetheine. The transfer of the 4'-phosphopantetheine (Ppant) co-factor from coenzyme A to the hydroxyl side chain of the serine residue of acyl- or peptidyl-carrier protein (ACP or PCP) to convert them from the apo to the holo form.
Identifier: GO:0008897
Synonyms: 4'-phosphopantetheinyltransferase activity; alpha-aminoadipate reductase phosphopantetheinyl transferase activity; phosphopantetheinyltransferase activity
Parent terms: is a phosphotransferase activity, for other substituted phosphate groups
Aspect: molecular function
Evidence codes: EXP inferred from experiment; IBA biological aspect of ancestor; IEA electronic annotation

Genes annotated directly (1):
- ANIA_06140 (protein npgA): enables, EXP PMID:12127488; EXP PMID:18805498; EXP PMID:25557478; IBA; 1 more

Genes annotated directly: enables, IEA (5):
- ANIA_07043 (protein pptB)
- ANIA_07880 (uncharacterized protein)
- ANIA_09407 (fatty acid synthase subunit fasA)
- pkiB
- stcJ
